Set: mesenchymal to epithelial transition
Species: Homo sapiens
Database: Harmonizome dataset GO Biological Process Annotations 2023
Description: A transition where a mesenchymal cell establishes apical/basolateral polarity, forms intercellular adhesive junctions, synthesizes basement membrane components and becomes an epithelial cell. (Gene Ontology, GO_0060231)
Link: http://amigo.geneontology.org/amigo/term/GO_0060231
Set type: biological process
Association: gene-biological process associations from curated gene annotations
Measurement: association by literature curation

Genes (10):
GATA3, SIX2, WT1, PAX2, PAX8, BASP1, SALL1, FZD7, BMP4, CITED1
